# rhombomere 6

Organism: Danio rerio
Source: ZFIN single-gene phenotypes, by affected structure or process
Aspect: zebrafish anatomy

Hindbrain segment or neuromere posterior to rhombomere 5.

Genes whose perturbation gives this phenotype (16):
- rest (RE1-silencing transcription factor): (has fewer parts of type facial nerve motor nucleus motor neuron) rest<sbu29/sbu29>; rw0Tg ZDB-PUB-150315-2; (facial nerve motor nucleus increased volume) rest<sbu29/sbu29>; ch100Tg ZDB-PUB-150315-2; (has fewer parts of type facial nerve motor nucleus motor neuron) rest<sbu29/+>; rw0Tg ZDB-PUB-150315-2; 1 more
- lrp5 (low density lipoprotein receptor-related protein 5): (mislocalised) ba2Tg + MO3-lrp5 + MO4-lrp5 ZDB-PUB-150630-2; (mislocalised) WT + MO3-lrp5 + MO4-lrp5 ZDB-PUB-150630-2
- hnf1ba (HNF1 homeobox Ba): (morphology) hnf1ba<hi2169Tg/hi2169Tg> ZDB-PUB-081029-2; (morphology) hnf1ba<hi1843Tg/hi1843Tg> ZDB-PUB-081029-2; (absent) hnf1ba<hi2169Tg/hi2169Tg> ZDB-PUB-180628-1
- dpysl2b (dihydropyrimidinase like 2b): (branchiomotor neuron displaced to rhombomere 5) dpysl2b<wa21/wa21>; rw0Tg ZDB-PUB-201219-7; (branchiomotor neuron displaced to rhombomere 4) dpysl2b<wa21/wa21>; rw0Tg ZDB-PUB-201219-7; (branchiomotor neuron displaced to rhombomere 4) rw0Tg + MO1-dpysl2b ZDB-PUB-201219-7; 3 more
- mcm5 (minichromosome maintenance complex component 5): (cranial motor neuron increased amount) AB + MO1-mcm5 ZDB-PUB-210616-37
- hoxb1b (homeobox B1b): (branchiomotor neuron decreased amount) hoxb1b<ua1006/ua1006>; rw0Tg ZDB-PUB-180303-2; (decreased distribution) hoxb1b<ua1006/ua1006> ZDB-PUB-180303-2; (decreased size) hoxb1b<um197/um197> ZDB-PUB-140607-12
- wwtr1 (WW domain containing transcription regulator 1): (posterior margin absent) WT + MO1-wwtr1 ZDB-PUB-190911-8
- hoxb1a (homeobox B1a): (has fewer parts of type cranial motor neuron) hoxb1a<um191/+>; hoxb1a<um192/+> ZDB-PUB-140607-12; (branchiomotor neuron absent) hoxb1a<sa1191/sa1191>; rw0Tg ZDB-PUB-180303-2
- vangl2 (VANGL planar cell polarity protein 2): (branchiomotor neuron absence of anatomical entity) vangl2<m209/m209>; rw0Tg ZDB-PUB-231011-53; (lacks all parts of type branchiomotor neuron) vangl2<tc240/tc240>; ch100Tg ZDB-PUB-130905-5; (lacks all parts of type branchiomotor neuron) ch100Tg + MO1-vangl2 ZDB-PUB-130905-5
- gas6 (growth arrest specific 6): (absent) gas6<um296/um296> ZDB-PUB-180628-1
- mafba (MAF bZIP transcription factor Ba): (rhombomere boundary formation arrested) mafba<b337/b337> (AB) ZDB-PUB-980120-2; (aplastic) mafba<b337/b337> ZDB-PUB-120127-4; (vestigial) mafba<nkgsaizgffm35aGt/nkgsaizgffm35aGt>; nkuasgfp1aTg ZDB-PUB-180809-8; 5 more
- olfm2a (olfactomedin 2a): (cranial neural crest cell decreased amount) WT + MO2-olfm2a ZDB-PUB-071129-2
- epha4a (eph receptor A4a): (mislocalised) WT + MO1-epha4a + MO4-tp53 ZDB-PUB-180704-9; (increased distribution) fci3Tg/fci3Tg + MO1-epha4a + MO4-tp53 ZDB-PUB-180704-9
- cyp26a1 (cytochrome P450 family 26 subfamily A member 1): (increased distance somite 1) WT + MO1-cyp26a1 ZDB-PUB-181127-71
- ppp1r12a (protein phosphatase 1, regulatory subunit 12A): (posterior margin increased distribution) WT + CRISPR1-ppp1r12a ZDB-PUB-190911-8; (posterior margin increased distribution) WT + MO2-ppp1r12a ZDB-PUB-190911-8
- aldh1a2 (aldehyde dehydrogenase 1 family, member A2): (increased length) aldh1a2<i26/i26> ZDB-PUB-011002-4

Further genes annotated to more specific terms (2):
- dcc (DCC netrin 1 receptor)
- notch1a (notch receptor 1a)

Identifier: ZFA:0000069
Synonyms: r6
Parent terms: is a rhombomere
Child terms with annotated genes: MiD3cl (1); MiD3cm (3)
